Set: lewy neurite
Species: Homo sapiens
Database: Harmonizome dataset COMPARTMENTS Text-mining Protein Localization Evidence Scores
Description: Elongated neuronal process, often with side branches and more than one branching point, described in brains of patients with Parkinson's disease. Lewy neurites stain positively for ubiquitin in brainstem and forebrain regions affected in Parkinson's disease. (Gene Ontology, GO_0097462)
Set type: cellular component
Association: protein-cellular component associations from automated text-mining of biomedical literature
Measurement: association by text-mining

Genes (40):
IGKV1-17 SNCB SNCA SNCAIP SNCG LRRK2 SPG11 BAG5 C19orf12 FBXO7 PRND TH UBC RPS27A UBB NEDD8 C9orf72 UCHL3 ITM2B WDFY2 PARK7 BCHE SPTBN1 MAPT OPTN
PLCB1 AXL SYP FOXO3 PLA2G6 YWHAQ HDC NPTX2 HSPA4 MAP4 LATS1 DNAJB1 HSP90AA1 PHB1 VAMP2
